Organism: Rattus norvegicus
Source: Gene Ontology annotations
Aspect: biological process
Evidence codes: IBA biological aspect of ancestor; IEA electronic annotation; IMP mutant phenotype; ISO sequence orthology

Genes annotated directly (11):
- Tomm70 (translocase of outer mitochondrial membrane 70): involved in, IMP PMID:11956321
- Bbc3 (Bcl-2 binding component 3): acts upstream of or within, ISO
- Tomm7 (translocase of outer mitochondrial membrane 7): involved in, IBA; ISO
- Ptpn5 (protein tyrosine phosphatase, non-receptor type 5): involved in, IMP PMID:19625523
- Sh3glb1 (SH3 domain -containing GRB2-like endophilin B1): acts upstream of or within, ISO
- Gsk3a (glycogen synthase kinase 3 alpha): involved in, ISO
- Adcy10 (adenylate cyclase 10): involved in, IMP PMID:22106416
- Prkaa1 (protein kinase AMP-activated catalytic subunit alpha 1): involved in, IEA; ISO
- Hspa1l (heat shock protein family A (Hsp70) member 1 like): involved in, ISO
- Fbxw7 (F-box and WD repeat domain containing 7): involved in, IEA; ISO
- Pmaip1 (phorbol-12-myristate-13-acetate-induced protein 1): acts upstream of or within, ISO

GO term: positive regulation of protein localization to mitochondrion
Any process that activates or increases the frequency, rate or extent of protein localization to mitochondrion.
Identifier: GO:1903749
Parent terms: is a regulation of protein localization to mitochondrion; is a positive regulation of protein localization
Regulates: positively regulates protein localization to mitochondrion
